Gene list: TG(20:3(5Z,8Z,11Z)/20:3(5Z,8Z,11Z)/22:6(4Z,7Z,10Z,13Z,16Z,19Z))
Species: Homo sapiens
Database: Harmonizome dataset HMDB Metabolites of Enzymes
Link: http://www.hmdb.ca/metabolites/HMDB51101
Set type: metabolite
Association: protein-metabolite associations by manual literature curation
Measurement: association by literature curation

Genes (34):
APOA1 APOA4 APOA5 APOB APOC3 APOE CD36 CEL CES1 CETP CPT1A CPT1B CPT2 DGAT1 DGAT2 LIPA LIPC LIPE LIPF LIPG LPL MGLL MOGAT1 MOGAT2 MOGAT3
MTTP P4HB PLB1 PNLIP PNLIPRP1 PNLIPRP2 PNPLA3 PNPLA4 SLC27A1
